Term: lens
Species: Homo sapiens
Database: TISSUES (Jensen lab), knowledge channel; confidence from 1 to 5
Description: A highly transparent biconvex lens-shaped or nearly spherical body in the eye that focuses light rays (as upon the retina).
Identifier: BTO:0000723
Parent terms: part of eye
Child terms with annotated genes: lens cortex (1); ciliary epithelium (1); lens epithelium (20)
Aspect: BrendaTissueOBO

Genes annotated directly: confidence 4, UniProtKB-RC (43):
- ALDH1A1 (aldehyde dehydrogenase 1 family member A1)
- BFSP1 (beaded filament structural protein 1)
- BFSP2 (beaded filament structural protein 2)
- BTBD6 (BTB domain containing 6)
- CHRM5 (cholinergic receptor muscarinic 5)
- CLCN2 (chloride voltage-gated channel 2)
- CLCN3 (Cl-/H+ antiporter 3)
- CLCN4 (Cl-/H+ antiporter 4)
- CLCN7 (Cl-/H+ antiporter 7)
- CLNS1A (chloride nucleotide-sensitive channel 1A)
- CRYAA (crystallin alpha A)
- CRYBB1 (crystallin beta B1)
- CRYBB2 (crystallin beta B2)
- CRYBB3 (crystallin beta B3)
- CRYGA (crystallin gamma A)
- CRYGC (crystallin gamma C)
- CRYGD (crystallin gamma D)
- CRYGS (crystallin gamma S)
- EYA2 (EYA transcriptional coactivator and phosphatase 2)
- EYA4 (EYA transcriptional coactivator and phosphatase 4)
- FOXE3 (forkhead box E3)
- GJA3 (gap junction protein alpha 3)
- GLRX (glutaredoxin)
- HDAC9 (histone deacetylase 9)
- HRH1 (histamine receptor H1)
- KCNAB2 (potassium voltage-gated channel subfamily A regulatory beta subunit 2)
- KCNB1 (potassium voltage-gated channel subfamily B member 1)
- KCNC3 (potassium voltage-gated channel subfamily C member 3)
- KCNJ2 (potassium inwardly rectifying channel subfamily J member 2)
- KCNMA1 (potassium calcium-activated channel subfamily M alpha 1)
- KCNS1 (potassium voltage-gated channel modifier subfamily S member 1)
- KCNS3 (potassium voltage-gated channel modifier subfamily S member 3)
- LGSN (lengsin, lens protein with glutamine synthetase domain)
- LIM2 (lens intrinsic membrane protein 2)
- MIF (macrophage migration inhibitory factor)
- NPR3 (natriuretic peptide receptor 3)
- PSIP1 (PC4 and SRSF1 interacting protein 1)
- STX4 (syntaxin 4)
- TMEM114 (transmembrane protein 114)
- TXN (thioredoxin)
- TXN2 (thioredoxin 2)
- TXNIP (thioredoxin interacting protein)
- VDR (vitamin D receptor)
